Organism: Drosophila melanogaster
Source: Alliance of Genome Resources disease annotations
Evidence codes: IEA electronic annotation

Associated genes (1):
- Ccn (Ccn): implicated via orthology, IEA based on CCN6 (Hsa), Ccn6 (Mmu)

Disease: progressive pseudorheumatoid arthropathy of childhood
A osteochondrodysplasia characterized by autosomal recessive inheritance with typical onset around 3 years of age, progressive severe degenerative joint disease, platyspondyly, epiphyseal enlargement but absence of inflammatory joint disease that has material basis in homozygous or compound heterozygous mutation in the CHST3 gene on chromosome 10q22.
Identifier: DOID:0090004
Synonyms: CCN6-RELATED CONDITION; PPAC; PPD; progressive pseudorheumatoid dysplasia; SEDT-PA; spondyloepiphyseal dysplasia tarda-progressive arthropathy syndrome
Parent terms: is a autosomal recessive disease; is a osteochondrodysplasia; is a arthropathy
